# melanin-concentrating hormone activity

Organism: Macaca mulatta
Source: Gene Ontology annotations
Aspect: molecular function
Evidence codes: IEA electronic annotation

The action characteristic of melanin-concentrating hormone, a cyclic peptide hormone that, upon receptor binding, induces melanin aggregation in melanocytes, and is also involved in regulating food intake and energy balance in mammals.

Genes annotated directly (1):
- PMCH (pro-melanin concentrating hormone): enables, IEA

Identifier: GO:0030354
Parent terms: is a hormone activity
